Organism: Arabidopsis thaliana
Source: AGRIS AtRegNet

Confirmed direct targets, PMID 25533953 (24):
4CL1, AT4G26220, ATE2F2, C4H, CCR1, CESA4, CYP98A3, DET3, GUT2, GXM3, IRX3, IRX6, KNAT7, MYB43, MYB46, MYB52, MYB83, NAC083, PGSIP1, PGSIP3, PHB, PHV, REV, VND7

Transcription factor: AT1G61730
